AAAS
Homo sapiens, Enrichr library huMAP

Set type: proteins that physically interact with the named protein or belong to its complex
Resource: http://proteincomplexes.org/

Genes (19):
- NUP35 (nucleoporin 35)
- NUP37 (nucleoporin 37)
- NUP205 (nucleoporin 205)
- NUP43 (nucleoporin 43)
- TMEM209 (transmembrane protein 209)
- NXF1 (nuclear RNA export factor 1)
- NUP210 (nucleoporin 210)
- NUP107 (nucleoporin 107)
- UBE2I (ubiquitin conjugating enzyme E2 I)
- NUP153 (nucleoporin 153)
- NUP133 (nucleoporin 133)
- TMEM214 (transmembrane protein 214)
- GLE1 (GLE1 RNA export mediator)
- NUP160 (nucleoporin 160)
- SMPD4 (sphingomyelin phosphodiesterase 4)
- SUMO1 (small ubiquitin like modifier 1)
- NUP98 (nucleoporin 98 and 96 precursor)
- NDC1 (NDC1 transmembrane nucleoporin)
- RCC1 (regulator of chromosome condensation 1)
